ZBTB6 (Homo sapiens): relations recorded in curated interaction databases

ZBTB6 interacts with ATF7IP (IntAct/HPRD) [PMID 15231748]; BCL6 (DIP) [PMID 9824158]; FAM9A (IntAct/BioGRID) [PMID 32296183]; NACC1 (BioGRID) [PMID 19121354]; NCOR1 (DIP) [PMID 9824158]; NCOR2 (DIP) [PMID 9824158]; PLEKHF2 (IntAct/BioGRID) [PMID 32296183]; PRKN (IntAct) [PMID 32814053]; RNF4 (IntAct/BioGRID) [PMID 32296183]; SAR1B (BioGRID) [PMID 26186194]; SKIL (IntAct/BioGRID/HPRD) [PMID 15231748]; SUMO1 (IntAct/BioGRID) [PMID 25416956]; SUMO1P1 (IntAct/BioGRID) [PMID 25416956]; TP53 (BIND) [PMID 16009130]; VHL (IntAct) [PMID 32814053]; ZBTB26 (IntAct/BioGRID) [PMID 25416956, 32296183]; ZBTB48 (IntAct/BioGRID) [PMID 32296183]; ZNF250 (IntAct/BioGRID) [PMID 32296183].